Organism: Danio rerio
Source: Gene Ontology annotations
Aspect: molecular function
Evidence codes: IEA electronic annotation; ISS sequence or structural similarity

Genes annotated directly (1):
- ufl1: enables, IEA; ISS

GO term: UFM1 ligase activity
Catalysis of the transfer of UFM1 to a substrate protein via the reaction X-UFM1 + S = X + S-UFM1, where X is either an E2 or E3 enzyme, the X-UFM1 linkage is a thioester bond, and the S-UFM1 linkage is an isopeptide bond between the C-terminal amino acid of UFM1 and the epsilon-amino group of lysine residues in the substrate.
Identifier: GO:0061666
Parent terms: is a ubiquitin-like protein ligase activity; is a UFM1 transferase activity
